GO term: choloyl-CoA hydrolase activity
Species: Gallus gallus
Database: Gene Ontology annotations
Description: Catalysis of the reaction: choloyl-CoA + H2O = cholate + CoA.
Identifier: GO:0033882
Parent terms: is a acyl-CoA hydrolase activity
Aspect: molecular function
Evidence codes: IEA electronic annotation

Genes annotated directly (1):
- ACOT8 (acyl-CoA thioesterase 8): enables, IEA
